microRNA set: hexose biosynthetic process
Species: Homo sapiens
Database: miEAA, miRPathDB GO Biological process mature

microRNAs (10):
hsa-miR-615-3p, hsa-miR-22-3p, hsa-miR-425-3p, hsa-miR-200c-3p, hsa-miR-3177-3p, hsa-miR-331-3p, hsa-miR-324-5p, hsa-miR-9-3p, hsa-miR-106b-3p, hsa-miR-96-5p
